Amyloidosis cerebral
Homo sapiens, Enrichr library Rare Diseases AutoRIF ARCHS4 Predictions

Set type: genes associated with a disease
Resource: https://amp.pharm.mssm.edu/geneshot/

Genes (200):
ARHGEF10L, GAK, HCK, EHBP1L1, C1QC, NPL, TAOK2, CMKLR1, TPP1, ARL8A, LRP1, TGOLN2, CCR1, CSF1R, SIRPA, TMBIM1, SQOR, SIGLEC9, ARAP1, SLC36A1, TFE3, BCL3, CTDSP1, TIMP2, SIGLEC1,
TNS1, ABHD12, ARHGAP31, PIP5K1C, STK40, TNFRSF1A, ACP2, PSAP, EHD1, SORBS3, CTSB, STAB1, RAPGEF1, CTSZ, PRKACA, TNS3, METRNL, TNFRSF1B, NFE2L1, IFNGR2, C1QB, HTRA1, PACSIN2, GRINA, SLC12A4,
RAB5C, FTL, NPC2, ABR, SPSB1, ACSL1, KLF9, SLC15A3, ALDH4A1, CTSL, MRAS, SDF4, CEBPD, MVP, USF2, NINJ1, ITM2B, TNIP1, MAN2B1, KCTD12, TCIRG1, PICALM, PLEKHO2, MGAT1, EPHX1,
SPHK1, ACP5, LHFPL2, CLCN7, CHST15, TLR4, H6PD, BCL2L2, PPP1R12C, ENG, LGMN, SLCO2B1, PPP1R9B, ARHGEF2, ATRN, PFKFB3, MAPKAPK2, RNASE1, C4A, GSN, GASK1B, CLPTM1, FCGRT, MYO9B, LRP10,
TLR2, CAPZB, LAMP1, CREG1, NAGLU, ABCD1, DENND5A, TNFSF12, TYMP, CAMTA2, FURIN, PLXND1, NUCB1, ZCCHC24, CYFIP1, MMP14, ISY1-RAB43, C1QA, TBC1D2B, C1S, SELENOP, SLC38A10, PXDC1, AMPD3, LAMB2,
CLIP2, ZYX, ANXA11, CD163, NDST1, OGFR, IL13RA1, PLD3, ZNF710, RXRA, MAOB, TMEM63B, HEXB, PLAUR, NACC2, OGFRL1, UNC93B1, GAS7, MOB3C, TMEM127, RAB7B, SLC66A2, SERPING1, GNS, TLN1,
TOLLIP, IFI30, EMILIN2, VSIG4, CD81, APLP2, CD68, ITPK1, VASP, C4B, TOM1, SBNO2, MINK1, CHMP4B, CDC42BPB, TPCN1, C1R, CYP27A1, ARHGEF11, EPAS1, GAA, IGF2R, CD14, FOSL2, PPARD,
TICAM1, ALDH2, PNPLA6, CTSD, WBP2, PLEKHM2, TSPAN4, ZSWIM8, LILRB4, CEBPB, INF2, AGPAT3, APOE, MGLL, CTSA, GM2A, DNAJB2, GNAI2, TNS2, FAM20C, WDR81, OSCAR, RASSF4, GRN, PILRA
